# Stalk_cell

Organism: Homo sapiens
Source: Enrichr library Jensen TISSUES
Set type: genes or proteins expressed in a tissue or cell type
Resource: http://tissues.jensenlab.org/

Genes (17):
GGNBP2 NOTCH1 LIF IER3 JAG1 SNAI2 LRRK1 SMIM26 PFKFB3 VEGFA DLL4 SDF2 DLL1 ESM1 HEY1 CARS2 FLT4
